Organism: Homo sapiens
Source: miEAA, miRWalk GO mature

microRNAs (46):
- hsa-let-7a-5p
- hsa-let-7b-5p
- hsa-let-7f-5p
- hsa-miR-1-3p
- hsa-miR-10b-5p
- hsa-miR-124-3p
- hsa-miR-125a-5p
- hsa-miR-128-3p
- hsa-miR-133a-3p
- hsa-miR-140-5p
- hsa-miR-141-3p
- hsa-miR-146a-5p
- hsa-miR-149-5p
- hsa-miR-155-5p
- hsa-miR-16-5p
- hsa-miR-181a-5p
- hsa-miR-181b-5p
- hsa-miR-181c-5p
- hsa-miR-181d-5p
- hsa-miR-183-5p
- hsa-miR-186-5p
- hsa-miR-18a-5p
- hsa-miR-200a-3p
- hsa-miR-20a-5p
- hsa-miR-21-5p
- hsa-miR-218-5p
- hsa-miR-22-3p
- hsa-miR-222-3p
- hsa-miR-26b-5p
- hsa-miR-27a-3p
- hsa-miR-29b-3p
- hsa-miR-328-3p
- hsa-miR-331-3p
- hsa-miR-335-5p
- hsa-miR-375-3p
- hsa-miR-455-3p
- hsa-miR-519d-3p
- hsa-miR-615-3p
- hsa-miR-625-5p
- hsa-miR-769-5p
- hsa-miR-877-3p
- hsa-miR-92a-3p
- hsa-miR-92b-3p
- hsa-miR-93-3p
- hsa-miR-98-5p
- hsa-miR-99b-5p

microRNA set: GO0001103 rna polymerase ii repressing transcription factor binding
